GO term: ATP-dependent chromatin remodeler activity
Species: Canis lupus familiaris
Database: Gene Ontology annotations
Description: An activity, driven by ATP hydrolysis, that modulates the contacts between histones and DNA, resulting in a change in chromosome architecture within the nucleosomal array, leading to chromatin remodeling.
Identifier: GO:0140658
Synonyms: ATP hydrolysis-dependent chromatin remodeler activity; ATP-dependent chromatin remodeller activity; ATPase-dependent chromatin remodeler activity
Parent terms: is a ATP-dependent activity, acting on DNA
Child terms with annotated genes: ATP-dependent histone chaperone activity (3); histone octamer slider activity (2)
Aspect: molecular function
Evidence codes: IBA biological aspect of ancestor; IEA electronic annotation

Genes annotated directly (4):
- CHD6 (chromodomain helicase DNA binding protein 6): enables, IBA
- CHD7 (chromodomain helicase DNA binding protein 7): enables, IBA
- RAD54L2 (RAD54 like 2): enables, IBA
- SRCAP (Snf2 related CREBBP activator protein): contributes to, IEA | enables, IEA

Genes annotated directly: enables, IBA; IEA (8):
HELLS, CHD3, CHD4, CHD1, SMARCA1, CHD2, CHD5, CHD8

Genes annotated directly: enables, IEA (12):
- ARID1A (AT-rich interaction domain 1A)
- CECR2 (CECR2 histone acetyl-lysine reader)
- CHD1L (chromodomain helicase DNA binding protein 1 like)
- HLTF (helicase like transcription factor)
- INO80 (INO80 complex ATPase subunit)
- SMARCA5 (SWI/SNF related, matrix associated, actin dependent regulator of chromatin, subfamily a, member 5)
- SMARCAD1 (SWI/SNF-related, matrix-associated actin-dependent regulator of chromatin, subfamily a, containing DEAD/H box 1)
- SMARCB1 (SWI/SNF related, matrix associated, actin dependent regulator of chromatin, subfamily b, member 1)
- SMARCC1 (SWI/SNF related, matrix associated, actin dependent regulator of chromatin subfamily c member 1)
- SMARCD1 (SWI/SNF related, matrix associated, actin dependent regulator of chromatin, subfamily d, member 1)
- SMARCD3 (SWI/SNF related, matrix associated, actin dependent regulator of chromatin, subfamily d, member 3)
- SMARCE1 (SWI/SNF related, matrix associated, actin dependent regulator of chromatin, subfamily e, member 1)

Further genes annotated to more specific terms (2):
MYD88, DAXX
